galactose metabolic process
Candida parapsilosis CDC317, Gene Ontology annotations

The chemical reactions and pathways involving galactose, the aldohexose galacto-hexose. D-galactose is widely distributed in combined form in plants, animals and microorganisms as a constituent of oligo- and polysaccharides; it also occurs in galactolipids and as its glucoside in lactose and melibiose.

Identifier: GO:0006012
Synonyms: galactose metabolism
Parent terms: is a hexose metabolic process
Aspect: biological process
Evidence codes: IEA electronic annotation; ISS sequence or structural similarity

Genes annotated directly (5):
- CGA1: acts upstream of or within, ISS PMID:36723430
- GAL1 (galactokinase): acts upstream of or within, IEA
- GAL10 (bifunctional UDP-glucose 4-epimerase/aldose 1-epimerase): acts upstream of or within, IEA
- GAL7 (UDP-glucose:hexose-1-phosphate uridylyltransferase): acts upstream of or within, IEA
- REP1 (Rep1p): acts upstream of or within, ISS PMID:36723430
